Gene list: KMRC-1
Species: Homo sapiens
Database: Enrichr library DepMap CRISPR GeneDependency CellLines 2023
Set type: genes whose CRISPR knockout reduces the fitness of a cancer cell line
Resource: https://depmap.org/

Genes (212):
ADAMTSL4, ADSS2, AFDN, AHCYL1, ANTXRL, AQP7, ARF1, ARMC5, ARPP19, ATP5MC2, BCL10, BLTP2, BMF, BRCA2, BRI3, C17orf58, C17orf75, CA5A, CACNB3, CAD, CCDC12, CCDC74B, CCND3, CDH2, CDK5RAP3,
CDK6, CEP97, CHTF8, CNOT2, CNOT7, COASY, CRK, CSH2, CTDNEP1, CYP2A13, DDN, DOLK, DPM1, DPM2, DUXA, EIF4H, EMC4, EPSTI1, FAAP100, FADD, FBLIM1, FERMT2, FOXK1, GATAD2A, GCN1,
GET1, GET4, GNPNAT1, GOLGA6L6, GOLGA8M, GOLGA8R, GPAT2, GPI, H2AC8, HAPLN2, HAPSTR1, HNF1B, HNRNPA1L2, HSD17B12, HSD3B1, HUS1, IGLON5, IMPDH2, IPPK, ITGAV, ITGB3, JAZF1, JMJD6, KAT7, KATNB1,
KIAA1143, KIAA2013, KIF18B, KIF2C, KLF16, KMT2D, KMT5B, KRTAP10-9, KRTAP4-3, KRTCAP2, LGALS9, LRP4, LRRC37A3, MAP3K11, MAPKAP1, MAPRE1, MBTD1, MBTPS2, MCMBP, MDC1, MDM2, MEAF6, MEN1, METTL1, MIB1,
MKRN1, MUC20, MYO1H, MZT2A, NASP, NBPF3, NCKAP1, NCOA4, NCOA6, NDE1, NFE2L3, NISCH, NUTM2A, OLFML3, OR1E2, OR2T2, OR4C46, OR4K1, OR4N2, OVGP1, PARL, PAX8, PDCD6, PDCL, PDS5A,
PDZK1IP1, PEF1, PHC1, PIGH, PKN2, PLEKHM1, PNKP, POLE3, POTEH, PPIP5K2, PPM1D, PTCH2, PTK2, PTPN1, PTTG1, PYGM, PYM1, RAB5C, RAB7A, RASA4, RASGRP2, RCOR2, RELA, RHOA, RHPN1,
RICTOR, RNF11, RNF168, RNF41, RPL22L1, RPL41, RSAD1, RTN3, SCAND1, SCNM1, SEPTIN9, SERINC4, SETDB1, SLC25A37, SLC25A5, SLC3A2, SLC6A8, SMG8, SMS, SOWAHC, SPAG5, SPTSSA, SSBP3, STARD7, SYNCRIP,
SYT2, TADA2A, TAF1D, TEDC1, TGFBRAP1, THEM5, TMEM230, TMSB10, TNNT2, TNS3, TPM4, TRIM43, TSC22D2, TSPAN11, TTYH2, TWF1, TYRO3, UBA5, UBE2O, UBE2Q1, UBE2S, USP18, VCL, VEZF1, VOPP1,
VPS37C, VPS52, VTCN1, WDR48, WDR73, XRCC4, XTBD1, XYLT2, ZC3H13, ZFP36L1, ZNF22, ZNF98
